# chondrocyte

Organism: Danio rerio
Source: FishEnrichr library Phenotype GeneRIF
Set type: genes linked to the term through PubMed papers that mention both

Genes (13):
192346, frzb, gli1, gpc4, hmgcs1, ihha, kif5ba, ptk2ab, scfd1, shha, wls, wnt5b, wnt9a
